Organism: Sus scrofa
Source: Gene Ontology annotations
Aspect: biological process
Evidence codes: IEA electronic annotation

Genes annotated directly (1):
- WT1 (WT1 transcription factor): involved in, IEA

Further genes annotated to more specific terms (23):
HS3ST3A1, IRX3, GREM1, TCF21, WNT11, GATA3, FGF1, IRX2, HES5, IRX1, LHX1, TMEM59L, WNK4, GDNF, FOXD1, KIF26B, HES1, SOX9, PAX2, HS3ST3B1, PKD1, OSR1, LGR4

GO term: nephron tubule morphogenesis
The process in which the anatomical structures of a nephron tubule are generated and organized. A nephron tubule is an epithelial tube that is part of the nephron, the functional part of the kidney.
Identifier: GO:0072078
Parent terms: is a renal tubule morphogenesis; is a nephron epithelium morphogenesis; part of nephron tubule development
Child terms with annotated genes: nephron tubule formation (9); distal tubule morphogenesis (2); mesonephric tubule morphogenesis (17); metanephric nephron tubule morphogenesis (5)
